Organism: Homo sapiens
Source: ChEA3 tissue library, pancreas
Content: genes co-expressed with the factor in samples of this tissue

Co-expressed genes (300):
MMP11 COL10A1 COMP FBLN2 C1QTNF5 COL8A2 PCOLCE MXRA8 LOXL1 CTSK SCARF2 FNDC1 SFRP2 TAFA5 COL16A1 EPYC SFRP4 CILP2 COL6A2 LRRC15 ASPN WNT2 LRP1 PRELP THY1
CERCAM AP000349.1 AP000349.2 NBL1 EFEMP2 ISLR ZSWIM4 OLFML2B IGFL2 RARRES2 ECM1 PODNL1 PODN HTRA3 HIC1 C1QTNF3 COL8A1 MMP2 SLC49A3 NKD2 ITGA11 EMILIN1 ELN SPON2 TMEM119
ADGRA2 C1R MMP23B CHRD NFATC4 GGT5 FIBIN PHLDA3 ZBTB47 ANTXR1 TGFB1I1 SLC39A13 OSBPL5 RCN3 FHIP2B MIB2 ISM1 CLEC11A SCUBE2 SNED1 CDK18 TMEM63A ZDHHC1 PIP5K1C PHLDB1
MMP19 NTM LZTR1 SPTBN5 COL5A1 SEMA4A KIAA0930 TNFRSF14 COL1A1 TNS2 DERL3 ARHGEF17 LZTS2 TEAD3 ATP10A IRAG1 D2HGDH LIMS2 DMPK SLC27A1 LCAT TMEM204 SULF1 RAB3IL1 ADAMTS10
ZNF469 COL6A1 MYL5 DENND2B CFAP410 NUMBL ARFGAP1 RHOT2 TMPRSS3 SBNO2 RUSC2 ACTA2 NCKAP5L CTDSP1 BMP1 SHC2 MAP3K6 COL9A2 THBS3 PCSK7 PDLIM7 GRAMD1A MAPK8IP3 PML ABHD17A
UBALD1 SPEG PLA2G6 DOCK6 SHROOM1 AGAP3 TMEM259 TSHZ2 SPPL2B CNOT12 DGKQ WDR81 PFKL ACAP3 BGN TSC2 PLXNB1 DENND6B MAN2C1 MAU2 C1S HDAC7 NFKB2 MRI1 ZSWIM8
NKX3-2 ARHGEF40 PPP1R12C DMWD MIGA2 IL4R NRBP2 FZR1 ZYX CAPN10 PLEKHS1 EVC DNAJB13 SCNN1D PACS2 FLT4 SGSM3 WASH2P TUBGCP6 CALD1 FAM193B VPS9D1 EXD3 SSC5D MAST2
SLC12A4 PLEKHM1P1 ZNF276 SLC27A3 MYO15B PPFIA2 SEMA4C HDAC10 IL17RC PIGQ SH3GLB2 TCIRG1 ADAM33 UBA7 CPT1B TEPSIN DUOX1 VWA2 COQ8B VWF PLK3 PHYKPL WDR13 ENGASE RP11-680G24.4
APBB3 APOBR CROCC TTLL3 SIX5 FASTK SH2B1 SMTN CDK10 SORCS2 PER1 ZMIZ2 RP11-514P8.6 GLI1 PKD1P6 GSDMD MIER2 ULK3 ARID5A FBXW5 ATN1 RP11-807C20.2 C1QTNF6 PLEKHH3 SLC8B1
MZF1 ADAMTS13 CALCOCO1 PPP1R16A MICALL2 TMC6 BCL3 COL12A1 ARRDC2 MED15 IDUA RP11-400G3.5 KANK2 FHOD1 COL27A1 ARRDC1 INPP5E TMEM198B NPR3 RASAL1 GDPD3 RAB40C ABTB1 EFNA1 TYK2
EML3 RP11-155N3.4 CX3CL1 NPEPL1 TSPOAP1 IKBKB DTX1 MXD4 SPSB3 FAAP100 TRPV4 BTBD2 NOS3 MINDY2 SCARF1 TAF1C TBC1D17 FUT6 ZNF513 ELMO3 RP11-119J18.1 MAMDC4 WDR90 RABL2A LMF2
AC093838.4 ENTPD2 MYO9B CYP2C9 RHPN1 RHEX ARHGEF1 CACNB1 CARD10 FHIP1B RASSF7 DENND4B ATG16L2 RALGDS ELF3 PICK1 PRR5 LIME1 JMJD7-PLA2G4B LAMB2 GLIS2 CPZ CHD3 PIDD1 AMH

Transcription factor: AEBP1 (AE binding protein 1)
